Organism: Candidozyma auris
Source: Gene Ontology annotations
Aspect: biological process
Evidence codes: IEA electronic annotation

Genes annotated directly (2):
- B9J08_000492: acts upstream of or within, IEA
- B9J08_002223: acts upstream of or within, IEA

GO term: protein localization to cell cortex of cell tip
A process in which a protein is transported to, or maintained in, the cell cortex of the cell tip.
Identifier: GO:1990896
Parent terms: is a protein localization to cell cortex; is a protein localization to cell tip
